TUBB4B (Homo sapiens): relations recorded in curated interaction databases

TUBB4B interacts with AAR2 (BioGRID) [PMID 28515276]; ABI1 (IntAct/BioGRID) [PMID 31980649]; ACD (IntAct/BioGRID) [PMID 21044950]; ACE2 (BioGRID) [PMID 36057605]; ACTR10 (BioGRID) [PMID 35271311]; ACTR1A (BioGRID) [PMID 35271311]; ADAM22 (BioGRID) [PMID 35271311]; ADAR (IntAct) [PMID 22810585]; AFTPH (BioGRID) [PMID 35271311]; AGO3 (IntAct/BioGRID) [PMID 19167051]; AGO4 (IntAct/BioGRID) [PMID 19167051]; AGR2 (BioGRID) [PMID 30575818]; AHCYL1 (BioGRID) [PMID 35831314]; AICDA (BioGRID) [PMID 15634916]; AIFM1 (BioGRID) [PMID 20360068, 33961781]; AIRE (BioGRID) [PMID 23443559]; AKAP8 (BioGRID) [PMID 26344197]; AKT1 (IntAct) [PMID 20856200]; ALK (BioGRID) [PMID 16105984]; ALMS1 (BioGRID) [PMID 35271311]; ANG (IntAct) [PMID 28777577]; ANKHD1 (BioGRID) [PMID 35831314]; ANKRD55 (BioGRID) [PMID 31620119]; AP2M1 (BioGRID) [PMID 19380743]; APC (BioGRID) [PMID 35271311].
TUBB4B interacts with ARAF (BioGRID) [PMID 29777862]; ARHGAP29 (BioGRID) [PMID 35831314]; ARIH2 (BioGRID) [PMID 31253590]; ARL13B (BioGRID) [PMID 35844135]; ARL2 (IntAct/BioGRID) [PMID 20360068, 33961781, 35271311]; ARMC12 (BioGRID) [PMID 30026490]; ARRB2 (IntAct/BioGRID) [PMID 17620599]; ASB17 (BioGRID) [PMID 24337577]; ASXL1 (BioGRID) [PMID 36180891]; ASXL2 (BioGRID) [PMID 36180891]; ASXL3 (BioGRID) [PMID 36180891]; ATP6V1B2 (BioGRID) [PMID 22939629]; ATXN3 (BioGRID) [PMID 30455355]; AURKA (BioGRID) [PMID 23443559]; B4GALT2 (BioGRID) [PMID 33961781]; BAG5 (BioGRID) [PMID 32850835]; BAGE2 (BioGRID) [PMID 33961781]; BAP1 (BioGRID) [PMID 35446349]; BICD2 (BioGRID) [PMID 35271311]; BMI1 (IntAct/BioGRID) [PMID 34316702]; BRCA1 (BioGRID) [PMID 26831064]; BRD4 (BioGRID) [PMID 30554943, 31239290]; BRD7 (BioGRID) [PMID 30940648]; BSG (IntAct/BioGRID) [PMID 20360068, 33961781]; BTF3 (BioGRID) [PMID 33644029].
TUBB4B interacts with BTK (IntAct/BioGRID) [PMID 21080425]; BTRC (BioGRID) [PMID 36199071]; CAD (BioGRID) [PMID 22939629]; CAMSAP1 (BioGRID) [PMID 35271311]; CAMSAP2 (BioGRID) [PMID 35271311]; CAMSAP3 (BioGRID) [PMID 35271311]; CAND1 (IntAct/BioGRID) [PMID 21145461]; CAPS (BioGRID) [PMID 33961781]; CAPSL (BioGRID) [PMID 33961781]; CAPZB (BioGRID) [PMID 35271311]; CBL (BioGRID) [PMID 19380743]; CCND2 (BioGRID) [PMID 27371349]; CCNF (BioGRID) [PMID 33729478, 36114006]; CCNT1 (BioGRID) [PMID 22939629]; CCP110 (BioGRID) [PMID 35271311]; CCT2 (BioGRID) [PMID 35271311]; CCT3 (BioGRID) [PMID 35271311]; CCT4 (BioGRID) [PMID 35271311]; CCT5 (BioGRID) [PMID 35271311]; CCT6A (BioGRID) [PMID 35271311]; CCT7 (BioGRID) [PMID 35271311]; CCT8 (BioGRID) [PMID 35271311]; CD177 (IntAct) [PMID 21193407]; CD274 (BioGRID) [PMID 36376293]; CD81 (BioGRID) [PMID 23463506].
TUBB4B interacts with CDC20 (BioGRID) [PMID 23443559]; CDC42 (IntAct/BioGRID) [PMID 31980649]; CDC42EP1 (BioGRID) [PMID 33961781]; CDC42SE2 (BioGRID) [PMID 33961781]; CDC5L (IntAct/BioGRID) [PMID 20467437]; CDH1 (BioGRID) [PMID 25468996]; CDK13 (IntAct/BioGRID) [PMID 26186194, 28514442]; CDK2 (BioGRID) [PMID 21319273]; CDK7 (BioGRID) [PMID 36042349]; CDK9 (BioGRID) [PMID 17643375, 27684187]; CDKN2A (IntAct/BioGRID) [PMID 17955473]; CENPJ (BioGRID) [PMID 35271311]; CEP131 (BioGRID) [PMID 35271311]; CEP170 (BioGRID) [PMID 35271311]; CEP170B (BioGRID) [PMID 35271311]; CEP250 (BioGRID) [PMID 23443559]; CEP76 (BioGRID) [PMID 23443559]; CEP97 (BioGRID) [PMID 35271311]; CFTR (IntAct) [PMID 29924966, 36012204]; CHCHD4 (IntAct/BioGRID) [PMID 20360068]; CHD3 (BioGRID) [PMID 28977666]; CHD4 (BioGRID) [PMID 28977666]; CKAP5 (BioGRID) [PMID 35271311]; CLASP1 (BioGRID) [PMID 35271311]; CLASP2 (BioGRID) [PMID 35271311].
TUBB4B interacts with CLIP1 (BioGRID) [PMID 35271311]; CLIP2 (BioGRID) [PMID 35271311]; CLIP4 (BioGRID) [PMID 35271311]; CNTRL (BioGRID) [PMID 35271311]; COP1 (BioGRID) [PMID 37689310]; COPB2 (BioGRID) [PMID 26344197]; COPS2 (BioGRID) [PMID 35831314]; COPS3 (BioGRID) [PMID 35831314]; COPS5 (IntAct/BioGRID) [PMID 21145461, 35831314]; COPS6 (IntAct/BioGRID) [PMID 21145461]; CPVL (BioGRID) [PMID 35271311]; CRK (BioGRID) [PMID 19380743]; CRNKL1 (BioGRID) [PMID 35831314]; CTBP1 (IntAct) [PMID 31041561]; CTNNA1 (BioGRID) [PMID 35271311]; CTNNB1 (BioGRID) [PMID 27684187, 35271311]; CUL1 (IntAct/BioGRID) [PMID 21145461]; CUL2 (IntAct/BioGRID) [PMID 21145461]; CUL3 (IntAct/BioGRID) [PMID 21145461]; CUL4A (IntAct/BioGRID) [PMID 21145461]; CUL4B (IntAct/BioGRID) [PMID 21145461]; CUL5 (IntAct/BioGRID) [PMID 21145461]; CUL7 (BioGRID) [PMID 24711643]; CYC1 (IntAct/BioGRID) [PMID 20360068]; CYLD (BioGRID) [PMID 27591049].
TUBB4B interacts with DAPK1 (IntAct/BioGRID) [PMID 29513927]; DCTN1 (BioGRID) [PMID 35271311]; DCTN2 (BioGRID) [PMID 35271311]; DCTN4 (BioGRID) [PMID 35271311]; DCUN1D1 (IntAct/BioGRID) [PMID 21145461]; DDRGK1 (BioGRID) [PMID 32807901]; DIRAS2 (BioGRID) [PMID 35173535]; DLEU1 (BioGRID/HPRD) [PMID 16169070]; DLGAP5 (BioGRID) [PMID 33961781, 35271311]; DLST (BioGRID/HPRD) [PMID 16169070]; DNAJA1 (IntAct/BioGRID) [PMID 20360068, 35271311, 35831314]; DNAJA2 (IntAct/BioGRID) [PMID 20360068, 26344197]; DNAJB6 (BioGRID) [PMID 35271311]; DNAJC7 (BioGRID) [PMID 35271311]; DNAL4 (BioGRID) [PMID 33961781]; DSTYK (BioGRID) [PMID 33961781]; DYNC1H1 (BioGRID) [PMID 35271311]; DYNC1I2 (BioGRID) [PMID 35271311]; DYNC1LI1 (BioGRID) [PMID 35271311]; DYNC1LI2 (BioGRID) [PMID 35271311]; DYNLRB1 (BioGRID) [PMID 35271311]; DYNLT1 (BioGRID) [PMID 35271311]; DYRK2 (IntAct) [PMID 32707033]; ECPAS (BioGRID) [PMID 20682791]; EFNB3 (BioGRID) [PMID 33961781].
TUBB4B interacts with EFTUD2 (BioGRID) [PMID 28515276]; EGFR (BioGRID) [PMID 23956138]; EGLN3 (BioGRID) [PMID 26972000]; EIF3F (BioGRID) [PMID 31527668]; ELK1 (IntAct/BioGRID) [PMID 31980649]; EMC2 (BioGRID) [PMID 27342126]; EMD (BioGRID) [PMID 23443559]; EML2 (BioGRID) [PMID 33961781]; EML3 (BioGRID) [PMID 33961781]; EML4 (BioGRID) [PMID 35271311, 35831314]; ENOX2 (IntAct/BioGRID) [PMID 21988832]; EPB41L2 (BioGRID) [PMID 35831314]; EPHA4 (BioGRID) [PMID 33961781]; ERCC8 (BioGRID) [PMID 34581821]; EZH2 (BioGRID) [PMID 24457600, 36517590]; FAF1 (BioGRID) [PMID 28443643]; FAM83D (BioGRID) [PMID 35271311]; FANCD2 (BioGRID) [PMID 31180492]; FAS (BioGRID) [PMID 33961781]; FBLN1 (IntAct/BioGRID) [PMID 20360068]; FBXO25 (BioGRID) [PMID 20473970]; FBXO7 (BioGRID) [PMID 27503909]; FDXR (BioGRID) [PMID 33961781]; FGD5 (BioGRID) [PMID 33762435]; FN1 (IntAct/BioGRID) [PMID 19738201].
TUBB4B interacts with FOLR1 (BioGRID) [PMID 34185411]; FOXC1 (BioGRID) [PMID 34551306]; GABARAP (IntAct) [PMID 20562859]; GABARAPL1 (IntAct) [PMID 20562859]; GABARAPL2 (IntAct) [PMID 20562859]; GABRA1 (BioGRID) [PMID 36030824]; GAN (BioGRID) [PMID 26460568]; GATA4 (BioGRID) [PMID 35182466]; GBA1 (BioGRID) [PMID 34644545]; GCC2 (BioGRID) [PMID 35271311]; GCG (BioGRID) [PMID 30713523]; GET3 (BioGRID) [PMID 35831314]; GFER (BioGRID) [PMID 33961781]; GLMP (BioGRID) [PMID 33961781]; GNB2 (BioGRID) [PMID 37689310]; GNL1 (BioGRID) [PMID 35831314]; GNS (BioGRID) [PMID 35831314]; GPR50 (BioGRID) [PMID 33961781]; GPRIN1 (BioGRID) [PMID 33961781]; GPS1 (BioGRID) [PMID 35831314]; GRB2 (IntAct/BioGRID) [PMID 12577067, 19380743]; GRIA4 (BioGRID) [PMID 20131911]; H2BC3 (BioGRID) [PMID 27248496]; H3-3A (BioGRID) [PMID 35831314]; H3-3B (BioGRID) [PMID 35831314].
TUBB4B interacts with H4C1 (BioGRID) [PMID 27248496, 30804502, 35831314]; H4C11 (BioGRID) [PMID 27248496, 30804502, 35831314]; H4C12 (BioGRID) [PMID 27248496, 30804502, 35831314]; H4C13 (BioGRID) [PMID 27248496, 30804502, 35831314]; H4C14 (BioGRID) [PMID 27248496, 30804502, 35831314]; H4C15 (BioGRID) [PMID 27248496, 30804502, 35831314]; H4C16 (BioGRID) [PMID 27248496, 30804502, 35831314]; H4C2 (BioGRID) [PMID 27248496, 30804502, 35831314]; H4C3 (BioGRID) [PMID 27248496, 30804502, 35831314]; H4C4 (BioGRID) [PMID 27248496, 30804502, 35831314]; H4C5 (BioGRID) [PMID 27248496, 30804502, 35831314]; H4C6 (BioGRID) [PMID 27248496, 30804502, 35831314]; H4C8 (BioGRID) [PMID 27248496, 30804502, 35831314]; H4C9 (BioGRID) [PMID 27248496, 30804502, 35831314]; HADHA (BioGRID) [PMID 22939629, 35831314]; HAUS2 (BioGRID) [PMID 23443559]; HAUS4 (BioGRID) [PMID 35271311]; HDAC1 (IntAct/BioGRID) [PMID 31980649]; HDAC5 (BioGRID) [PMID 21081666]; HDAC6 (BioGRID) [PMID 23703321, 26643866, 30009671, 35676659]; HECTD1 (BioGRID) [PMID 33711283]; HERC2 (BioGRID) [PMID 35271311]; HEXIM1 (BioGRID) [PMID 29845934]; HEY1 (BioGRID) [PMID 27129302]; HLA-C (HPRD) [PMID 8692965].
TUBB4B interacts with HMMR (BioGRID) [PMID 35271311]; HNRNPC (BioGRID) [PMID 35831314]; HOOK3 (BioGRID) [PMID 35271311]; HSP90AA1 (IntAct/BioGRID) [PMID 21360678, 35271311]; HSP90AB1 (BioGRID) [PMID 35271311]; HSP90B1 (BioGRID) [PMID 35271311]; HSPA5 (BioGRID) [PMID 36042349]; HSPA8 (BioGRID) [PMID 25864199, 32687490]; HSPD1 (BioGRID) [PMID 26344197]; HUWE1 (BioGRID) [PMID 25147182, 35831314]; ICAM1 (IntAct/BioGRID) [PMID 20360068]; ID2 (BioGRID) [PMID 26735018]; IFT27 (IntAct) [PMID 27173435]; IKZF1 (BioGRID) [PMID 35583604]; IKZF3 (BioGRID) [PMID 35583604]; IL12RB1 (BioGRID) [PMID 33961781]; INPPL1 (BioGRID) [PMID 19380743]; INSIG1 (BioGRID) [PMID 32322062]; IQCB1 (IntAct/BioGRID) [PMID 21565611]; ISOC1 (BioGRID) [PMID 22863883]; ITFG1 (BioGRID) [PMID 25437307]; ITGA4 (BioGRID) [PMID 22623428]; JAKMIP1 (BioGRID) [PMID 35271311]; JUN (IntAct) [PMID 25609649]; JUNB (BioGRID) [PMID 35831314].
TUBB4B interacts with KAT6A (BioGRID) [PMID 36180891]; KATNA1 (IntAct) [PMID 26929214]; KATNAL1 (IntAct) [PMID 26929214]; KATNAL2 (IntAct) [PMID 26929214]; KATNB1 (IntAct) [PMID 26929214]; KATNBL1 (IntAct) [PMID 26929214]; KATNIP (IntAct) [PMID 26714646]; KCNH5 (BioGRID) [PMID 18458804]; KIF14 (BioGRID) [PMID 35271311]; KIF21B (BioGRID) [PMID 35271311]; KIF2A (BioGRID) [PMID 35271311]; KIF4A (BioGRID) [PMID 35271311]; KIFBP (BioGRID) [PMID 35831314]; KLK5 (BioGRID) [PMID 33961781]; KPNB1 (BioGRID) [PMID 35271311]; KRT17 (BioGRID) [PMID 29859926]; LARP7 (BioGRID) [PMID 26725010, 29845934]; LCK (IntAct/BioGRID/HPRD) [PMID 9751747, 31980649]; LETM1 (BioGRID) [PMID 33961781]; LGALS3BP (BioGRID) [PMID 23443559]; LIN28A (IntAct) [PMID 34816099]; LINC01554 (BioGRID) [PMID 30809309]; LMAN1 (BioGRID) [PMID 22337587]; LOXL2 (IntAct) [PMID 31911079]; LRP1 (IntAct/BioGRID) [PMID 28514442, 33961781].
TUBB4B interacts with LRRK1 (IntAct) [PMID 24947832]; LRRK2 (IntAct/BioGRID) [PMID 19545277, 24275654, 31046837]; MACROH2A1 (BioGRID) [PMID 35831314]; MADD (BioGRID) [PMID 33961781]; MAGED2 (BioGRID) [PMID 23443559]; MAIP1 (IntAct/BioGRID) [PMID 20360068]; MAP1B (BioGRID) [PMID 35831314]; MAP1LC3A (IntAct/BioGRID) [PMID 20562859, 22963397]; MAP1LC3B (IntAct) [PMID 20562859]; MAP2K2 (IntAct/BioGRID) [PMID 31980649]; MAP2K3 (IntAct/BioGRID) [PMID 31980649]; MAP2K5 (IntAct/BioGRID) [PMID 31980649]; MAP7 (BioGRID) [PMID 35271311]; MAP7D1 (IntAct/BioGRID) [PMID 20360068, 35271311]; MAPK7 (IntAct/BioGRID) [PMID 31980649]; MAPT (IntAct) [PMID 26269332, 35063084]; MCM2 (BioGRID) [PMID 25963833]; MCM5 (BioGRID) [PMID 25963833]; MCTS1 (BioGRID) [PMID 22863883]; MELK (BioGRID) [PMID 33961781]; MEPCE (BioGRID) [PMID 29845934]; METTL14 (IntAct/BioGRID) [PMID 29507755]; METTL3 (IntAct/BioGRID) [PMID 29507755]; MEX3C (IntAct) [PMID 22863774]; MFAP5 (BioGRID) [PMID 33961781].
TUBB4B interacts with MGARP (BioGRID) [PMID 33961781]; MGMT (BioGRID) [PMID 16226712]; MGST3 (IntAct/BioGRID) [PMID 20360068]; MICALL2 (BioGRID) [PMID 36307841]; MID1 (BioGRID) [PMID 26748699]; MID2 (BioGRID) [PMID 26748699]; MMGT1 (BioGRID) [PMID 27342126]; MPHOSPH9 (BioGRID) [PMID 35271311]; MYC (BioGRID) [PMID 29467282, 35013218, 36424410]; MYCBP2 (BioGRID) [PMID 35271311]; MYCN (BioGRID) [PMID 35013218]; MYH9 (BioGRID) [PMID 35831314]; NAA40 (BioGRID) [PMID 33916271]; NBEAL2 (IntAct) [PMID 29187380]; NCALD (BioGRID) [PMID 35271311]; NCAPG (BioGRID) [PMID 35831314]; NCBP3 (IntAct) [PMID 32960270]; NDN (BioGRID) [PMID 32529326]; NEDD8 (IntAct/BioGRID) [PMID 21145461, 34642328]; NEK4 (IntAct/BioGRID) [PMID 25798074]; NEK7 (IntAct) [PMID 26496610]; NEURL4 (BioGRID) [PMID 35271311]; NFKB1 (IntAct) [PMID 25609649]; NFXL1 (BioGRID) [PMID 33961781]; NIN (BioGRID) [PMID 35271311].
TUBB4B interacts with NINL (BioGRID) [PMID 26485645]; NME2 (IntAct) [PMID 20360068]; NME2P1 (IntAct/BioGRID) [PMID 20360068, 33961781]; NPHP4 (IntAct/BioGRID) [PMID 21565611, 26638075]; NR2C2 (BioGRID) [PMID 30463901]; NR3C1 (BioGRID) [PMID 35124280]; NT5C2 (BioGRID) [PMID 35831314]; NTRK1 (BioGRID) [PMID 25921289]; NUP214 (BioGRID) [PMID 35271311]; OBSL1 (BioGRID) [PMID 24711643]; OGT (BioGRID) [PMID 32994395]; OSTM1 (BioGRID) [PMID 33961781]; OTUB1 (IntAct) [PMID 26752685]; PAFAH1B1 (BioGRID) [PMID 35271311]; PAGE4 (BioGRID) [PMID 32698014]; PAK1 (IntAct/BioGRID) [PMID 31980649]; PAN2 (BioGRID) [PMID 23398456]; PCBD1 (IntAct) [PMID 20195357]; PCBP1 (BioGRID) [PMID 27684187]; PCDH7 (BioGRID) [PMID 36762613]; PCM1 (BioGRID) [PMID 35271311]; PDCD5 (BioGRID) [PMID 35271311]; PEX14 (IntAct/BioGRID) [PMID 21525035]; PFDN1 (IntAct/BioGRID) [PMID 20360068, 35271311]; PFDN2 (IntAct/BioGRID) [PMID 20360068, 35271311].
TUBB4B interacts with PFDN4 (BioGRID) [PMID 35271311]; PFDN5 (IntAct/BioGRID) [PMID 20360068, 35271311]; PFDN6 (IntAct/BioGRID) [PMID 20360068, 35271311]; PFKP (BioGRID) [PMID 22863883, 35831314]; PGAM2 (BioGRID) [PMID 33961781]; PGR (IntAct) [PMID 33846359]; PHB1 (BioGRID) [PMID 27025967]; PHB2 (BioGRID) [PMID 26344197]; PHGDH (IntAct/BioGRID) [PMID 20360068]; PHLPP1 (BioGRID) [PMID 33397691]; PIGN (BioGRID) [PMID 35271311]; PIH1D1 (BioGRID) [PMID 28515276]; PINK1 (BioGRID) [PMID 31300519]; PLD2 (BioGRID) [PMID 33961781, 35007762]; PLD3 (BioGRID) [PMID 35007762]; PLD6 (BioGRID) [PMID 35007762]; POLR2B (BioGRID) [PMID 22939629, 26344197]; POT1 (IntAct/BioGRID) [PMID 21044950]; POTEF (BioGRID) [PMID 33961781]; POU5F1 (BioGRID) [PMID 26687479]; PPEF1 (IntAct/BioGRID) [PMID 28330616]; PPID (IntAct) [PMID 21146485]; PPP1R12A (BioGRID) [PMID 35831314]; PPP2R2B (IntAct) [PMID 19156129]; PPP6R3 (BioGRID) [PMID 35831314].
TUBB4B interacts with PRC1 (BioGRID) [PMID 35271311]; PRCP (BioGRID) [PMID 22863883]; PRKAB2 (IntAct) [PMID 24625528]; PRKAR2A (BioGRID) [PMID 35271311]; PRKCE (IntAct/BioGRID) [PMID 31980649]; PRKCG (IntAct/BioGRID) [PMID 31980649]; PRKCZ (IntAct/BioGRID) [PMID 31980649]; PRKN (IntAct/BioGRID) [PMID 24244333, 25959826, 32929329, 35256949, 35509820]; PRMT1 (BioGRID) [PMID 34728620]; PRPF8 (BioGRID) [PMID 28515276]; PSMA1 (BioGRID) [PMID 22939629, 35831314]; PSMA3 (BioGRID) [PMID 30009671]; PSMD14 (BioGRID) [PMID 30745168]; PSME1 (BioGRID/HPRD) [PMID 16169070]; PTEN (BioGRID) [PMID 18307411, 21532586, 26561776]; PTK6 (IntAct/BioGRID) [PMID 31980649]; PTPN6 (HPRD) [PMID 9148918]; PTPRF (BioGRID) [PMID 25458010, 33961781]; PXN (BIND) [PMID 15163412]; RAB1A (BioGRID) [PMID 22863883]; RAD21 (BioGRID) [PMID 22145905]; RAF1 (IntAct/BioGRID) [PMID 31980649]; RALY (BioGRID) [PMID 35831314]; RAN (IntAct) [PMID 29748336]; RANBP2 (BioGRID) [PMID 35271311, 35831314].
TUBB4B interacts with RANGAP1 (BioGRID) [PMID 35271311]; RBM39 (BioGRID) [PMID 28302793]; RBX1 (BioGRID) [PMID 30349055]; RC3H2 (BioGRID) [PMID 30209976]; RCN1 (BioGRID) [PMID 35831314]; RECQL4 (BioGRID) [PMID 29229926, 34921745]; REST (BioGRID) [PMID 27976729]; RET (BioGRID) [PMID 35271311]; RHOA (IntAct/BioGRID) [PMID 31980649]; RIN3 (IntAct/BioGRID) [PMID 32552912]; RIOK1 (BioGRID) [PMID 21081503]; RIPK4 (IntAct/BioGRID) [PMID 26972000, 29435596]; RNF113A (BioGRID) [PMID 35819319]; RNF123 (BioGRID) [PMID 29676528]; RNF169 (BioGRID) [PMID 28325877]; RNF2 (BioGRID) [PMID 24457600]; RNF31 (BioGRID) [PMID 27545878]; RNF43 (BioGRID) [PMID 35676246]; RNF8 (BioGRID) [PMID 35831895]; RPA1 (BioGRID) [PMID 24332808]; RPA2 (BioGRID) [PMID 24332808]; RPA3 (BioGRID) [PMID 24332808]; RPGR (IntAct/BioGRID) [PMID 26638075]; RPL10A (BioGRID) [PMID 26344197]; RPL11 (BioGRID) [PMID 35831314].
TUBB4B interacts with RPL23 (BioGRID) [PMID 33961781]; RPL7 (BioGRID) [PMID 26344197]; RPL8 (BioGRID) [PMID 26344197]; RPS15A (BioGRID) [PMID 26344197]; RPS19 (BioGRID) [PMID 35831314]; RPS3A (BioGRID) [PMID 35831314]; RPS6KB2 (BioGRID) [PMID 25324306]; RPTOR (BioGRID) [PMID 25940091]; RRAS2 (IntAct/BioGRID) [PMID 20360068]; RSPH1 (IntAct) [PMID 35914814]; RUFY1 (BioGRID) [PMID 36282215]; RUVBL1 (BioGRID) [PMID 26344197, 35831314]; SCG2 (IntAct/BioGRID) [PMID 21988832]; SETX (BioGRID) [PMID 33961781]; SH3BGRL (IntAct/BioGRID) [PMID 31980649]; SHC1 (BioGRID) [PMID 19380743]; SHCBP1 (BioGRID) [PMID 35831314]; SIN3A (BioGRID) [PMID 35831314]; SLAIN1 (BioGRID) [PMID 35271311]; SLAIN2 (BioGRID) [PMID 35271311]; SLC16A11 (IntAct) [PMID 28666119]; SLC25A4 (BioGRID) [PMID 26344197]; SLFN11 (BioGRID) [PMID 33536335]; SMARCA4 (BioGRID) [PMID 35831314]; SMARCA5 (BioGRID) [PMID 35831314].
TUBB4B interacts with SMC1A (BioGRID) [PMID 31010829]; SMURF1 (BioGRID) [PMID 23184937, 34662580]; SNAI1 (BioGRID) [PMID 29331416]; SNRNP200 (BioGRID) [PMID 35831314]; SNW1 (IntAct/BioGRID) [PMID 20467437]; SOCS1 (IntAct/BioGRID) [PMID 31980649]; SOCS6 (BioGRID/HPRD) [PMID 12052866]; SOCS7 (HPRD) [PMID 12052866]; SPAG5 (BioGRID) [PMID 35271311]; SPDL1 (BioGRID) [PMID 30258100]; SPOP (BioGRID) [PMID 32905556]; SPRTN (BioGRID) [PMID 23042605, 33567341]; SQSTM1 (BioGRID) [PMID 33545068]; SSBP1 (BioGRID) [PMID 35271311]; SSR2 (BioGRID) [PMID 33961781]; SSX2IP (BioGRID) [PMID 35271311]; ST6GALNAC6 (BioGRID) [PMID 32140098]; STIP1 (BioGRID) [PMID 35271311]; STK4 (IntAct) [PMID 23386615]; STMN1 (BioGRID) [PMID 35271311]; STMN2 (BioGRID) [PMID 35271311]; STMN3 (BioGRID) [PMID 35271311]; SUMO2 (BioGRID) [PMID 19394292, 32786267]; TACC1 (BioGRID) [PMID 35271311]; TACC2 (BioGRID) [PMID 35271311].
TUBB4B interacts with TACC3 (BioGRID) [PMID 35271311]; TAF6 (BioGRID) [PMID 35831314]; TBCA (BioGRID) [PMID 35271311]; TBCD (IntAct/BioGRID) [PMID 20360068, 33961781, 35271311]; TBCE (BioGRID) [PMID 35271311]; TBX5 (BioGRID) [PMID 35182466]; TCP1 (BioGRID) [PMID 35271311]; TCP11L1 (BioGRID) [PMID 33961781, 35271311]; TCP11L2 (BioGRID) [PMID 35271311]; TERF1 (IntAct/BioGRID) [PMID 21044950]; TES (BioGRID) [PMID 28378594]; TEX101 (IntAct) [PMID 30097533]; TFCP2 (BioGRID) [PMID 31501420]; THRAP3 (BioGRID) [PMID 35831314]; TIMM50 (IntAct/BioGRID) [PMID 20360068]; TINF2 (IntAct/BioGRID) [PMID 21044950]; TMPRSS5 (BioGRID) [PMID 33961781]; TNF (BioGRID) [PMID 27545878]; TNPO1 (BioGRID) [PMID 35831314]; TNPO2 (BioGRID) [PMID 35831314]; TP53 (BioGRID) [PMID 23443559]; TPR (BioGRID) [PMID 35831314]; TPSB2 (BioGRID) [PMID 33961781]; TPT1 (IntAct) [PMID 27607350]; TRAF1 (BioGRID) [PMID 25996949].
TUBB4B interacts with TRAPPC2 (BioGRID) [PMID 33961781]; TRAPPC2B (BioGRID) [PMID 33961781]; TRIM23 (BioGRID) [PMID 35844135]; TRIM25 (IntAct/BioGRID) [PMID 22810585, 29117863]; TRIM28 (BioGRID) [PMID 29955894]; TRIM31 (BioGRID) [PMID 34650049]; TRIM37 (BioGRID) [PMID 33194618]; TRIM67 (BioGRID) [PMID 36215168]; TRMT2A (BioGRID) [PMID 33961781]; TTC5 (BioGRID) [PMID 33961781]; TTL (BioGRID) [PMID 35271311]; TUBA1A (BioGRID) [PMID 22939629, 26344197, 35271311, 35831314]; TUBA1B (BioGRID) [PMID 22939629, 35271311, 35831314]; TUBA1C (IntAct/BioGRID) [PMID 22863883, 26496610, 35271311, 35831314]; TUBA3C (BioGRID) [PMID 26344197]; TUBA3D (BioGRID) [PMID 26344197]; TUBA4A (BioGRID) [PMID 22863883, 22939629]; TUBA4B (BioGRID) [PMID 22863883]; TUBB (BioGRID) [PMID 22863883, 22939629, 33961781, 34079125, 35831314]; TUBB1 (BioGRID) [PMID 33961781]; TUBB2A (BioGRID) [PMID 22863883, 22939629, 33961781]; TUBB2B (BioGRID) [PMID 33961781, 35271311]; TUBB3 (BioGRID) [PMID 33961781]; TUBB4A (BioGRID) [PMID 33961781]; TUBB6 (BioGRID) [PMID 22863883].
TUBB4B interacts with TUBB8 (BioGRID) [PMID 33961781]; TUBG1 (BioGRID/HPRD) [PMID 14594945, 23443559]; TUBGCP2 (BioGRID) [PMID 23443559]; TUBGCP3 (BioGRID) [PMID 23443559]; TUBGCP4 (BioGRID) [PMID 23443559]; TXNDC9 (BioGRID) [PMID 35271311]; TXNIP (BioGRID) [PMID 31669268]; TXNL1 (BioGRID) [PMID 35831314]; U2AF2 (BioGRID) [PMID 35831314]; UBE2M (BioGRID) [PMID 28581483]; UBE2O (BioGRID) [PMID 36273042]; UBL4A (BioGRID) [PMID 23246001]; UBQLN2 (BioGRID) [PMID 30442662]; UBR4 (BioGRID) [PMID 35831314]; UCHL3 (BioGRID) [PMID 30559450]; UFL1 (BioGRID) [PMID 32807901]; USP11 (BioGRID) [PMID 33567341]; USP14 (BioGRID) [PMID 30425250]; USP15 (BioGRID) [PMID 35831314]; USP9X (BioGRID) [PMID 35831314]; VARS1 (BioGRID) [PMID 35831314]; VAV1 (IntAct/BioGRID) [PMID 31980649]; VBP1 (IntAct/BioGRID) [PMID 20360068, 35271311]; VCAM1 (IntAct/BioGRID) [PMID 19738201, 22623428]; VCL (BIND) [PMID 15163412].
TUBB4B interacts with VCP (BioGRID) [PMID 23443559, 26344197, 35562734]; VDAC3 (IntAct/BioGRID) [PMID 20360068]; VHL (BioGRID) [PMID 21942715]; VIRMA (BioGRID) [PMID 29507755]; VRK3 (BioGRID) [PMID 28927264]; WDR5 (BioGRID) [PMID 33022573]; WDR62 (BioGRID) [PMID 35271311]; WDR76 (BioGRID) [PMID 27248496, 31353912]; WEE2-AS1 (BioGRID) [PMID 36123327]; WNT7A (BioGRID) [PMID 33961781]; WRAP73 (IntAct) [PMID 26545777]; WWOX (BioGRID) [PMID 30619736]; XPO1 (BioGRID) [PMID 22939629, 26673895]; XRCC4 (BioGRID) [PMID 35831314]; YAP1 (BioGRID) [PMID 31501420]; YWHAB (BioGRID) [PMID 22863883]; YWHAE (BioGRID) [PMID 20462248]; YWHAQ (BioGRID) [PMID 35271311]; ZBTB1 (BioGRID) [PMID 24657165]; ZBTB21 (BioGRID) [PMID 35271311]; ZC2HC1A (BioGRID) [PMID 35271311]; ZC2HC1B (BioGRID) [PMID 33961781]; ZEB1 (BioGRID) [PMID 34462429]; ZMYM2 (BioGRID) [PMID 33961781]; ZMYM4 (BioGRID) [PMID 33961781].
TUBB4B interacts with ZMYM6 (BioGRID) [PMID 33961781]; ZNF598 (BioGRID) [PMID 28685749]; ZNF622 (BioGRID) [PMID 33961781]; ZNHIT6 (BioGRID) [PMID 33961781]; ZRANB1 (BioGRID) [PMID 35944360].